Organism: Rattus norvegicus
Source: Rat Genome Database disease ontology annotations
Evidence codes: ISO sequence orthology

Genes annotated directly (1):
- Plat (plasminogen activator, tissue type): ISO from CTD PMID:9633741

Disease: cardiac tamponade
A pericardial effusion in which fluid accumulates in the pericardium (the sac in which the heart is enclosed) and the pericardial spaces fills up faster than the pericardial sac can stretch.
Identifier: DOID:115
Synonyms: cardiac tamponades; Pericardial Tamponade; pericardial tamponades; Rose's tamponade
Parent terms: is a pericardial effusion
